Organism: Homo sapiens
Source: DrugCentral

Targets (6):
- ALK (ALK receptor tyrosine kinase): pIC50 6.75; kinase
- CTSC (cathepsin C): pIC50 4.48; enzyme
- EGFR (epidermal growth factor receptor): inhibitor; mechanism of action; pIC50 7.824; kinase
- ERBB3 (erb-b2 receptor tyrosine kinase 3): pIC50 8.68; kinase
- INSR (insulin receptor): pIC50 6.04; kinase
- KCNH2 (potassium voltage-gated channel subfamily H member 2): pIC50 4.79; ion channel

Compound: osimertinib
